Organism: Homo sapiens
Source: Harmonizome dataset DISEASES Curated Gene-Disease Association Evidence Scores
Set type: disease
Association: gene-disease associations by integrating evidence from manual literature curation
Measurement: association by literature curation

Genes (14):
AGRN, CHAT, CHRNA1, CHRNB1, CHRND, CHRNE, COLQ, DOK7, DPAGT1, GFPT1, MUSK, PLEC, RAPSN, SCN4A

Gene list: neuromuscular junction disease
A neuromuscular disease that is characterized by the disfunction of conduction through the neuromuscular junction. (Human Disease Ontology, DOID_439)
